Organism: Homo sapiens
Source: ChEA3 tissue library, hematopoietic
Content: genes co-expressed with the factor in samples of this tissue

Co-expressed genes (300):
MLECP1, RP11-151H2.1, AMBN, RP11-348H3.2, TAS2R64P, MYBPC2, HYLS1, ETF1P3, CUX2, ATP5PBP4, BNIP3P41, TCF12, DAB2, GPR180, RP11-168J18.6, CCDC112, NAT14, RP3-477M7.5, RCL1, SPATA1, TCF4, CHODL, GLYAT, RPL32P14, TPM3P9,
RP11-351O1.3, RP11-1100L3.4, FHIP2A, REEP2, NDRG2, UPF3A, ACTG1P17, TEKT3, UGCG, RPL12P9, NECAP1P2, ERMARD, RP11-673E1.3, TAF13P2, RP11-475I24.1, RPE, RPL23AP39, ENAM, POU2AF3, HMGB1P3, NSMCE3, RP11-262D11.2, PFKFB2, PTGR3, AIMP2,
BMPER, MDM2, IFT46, MON1B, AC068491.3, MAP10, RP11-159H10.1, PCDHGA9, CTD-2302E22.1, AC026271.5, RP11-96C23.11, SOX5, FAM182B, ACACA, OCLM, DUXAP8, SMIM31, STK38, EIF4A2P1, ZEB2, NME6, AC006427.2, CASTOR3P, SMYD4, TNFRSF25,
POLG, CIDECP1, RPS27P22, AMY2A, DOC2GP, RPL23AP28, RP11-302F12.4, CCDC88A, UEVLD, RPL21P133, SEL1L3, ATRAID, KCNN3, ACADL, CALCB, TIFAB, BRD7P1, SYTL4, HIGD1B, FRYL, RPL23AP23, RP11-349G13.1, LILRA6, CHRNA10, BIRC2,
TSPY14P, RP11-360D2.1, HLA-DOA, LCORL, PTPN2, USP9YP14, TASOR, GXYLT1P3, PCDHGA8, TMEM60, RP11-927P21.5, FCRLA, CD2AP, RP11-295P9.2, FAM20B, CDC40, CEP162, SNRPD2P1, KDM2B, ITIH4, RP11-411B6.6, C11orf16, RP13-104F24.1, ZNF280D, CX3CL1,
USHBP1, AC092798.2, IKZF5, DHODH, ZNF589, SRSF12, NR2E3, VDAC1P6, DUSP4, FBXO24, ZNF813, PCED1B, POM121L7P, ZNF573, AP000705.8, CIMAP1C, IL3RA, ARL5A, TMEM200B, CKLF-CMTM1, COPB1, ZNF487, LTK, PDF, HDAC1P1,
RP11-265D20.1, AC006509.4, CCSAP, GRTP1, RP3-521E19.3, PHC3, MCOLN2, KRT16P4, NEK4, AC019129.1, DNMT3L, AC024060.1, RP11-368M16.9, TPM3P6, FETUB, TRIM73, RP11-12A20.6, TNR, PRSS40A, RP11-745A24.2, CERK, SLC33A1, KIAA0040, FAM90A2P, MKLN1,
ZDHHC12, C16orf86, RP11-172F4.2, PSEN1, MRPL3, MED18, HS6ST3, GRIK4, AC073551.1, TRIM54, RP11-16E23.4, RPF2, PDHA1, HAUS2, SUSD5, PRSS27, CYP51A1P1, ARIH2, C6orf58, G6PC1, AC018735.1, RADIL, PCBD2, RP11-16L9.1, PCDHA9,
RP13-104F24.3, ARSK, CDH15, TERB1, LPP, CXCR5, SLC39A5, RAC1, SPDYE7P, TPRKB, PLCXD3, COPS8, HMGB1P8, UQCC4, PRKRA, CYSLTR1, ATP10A, AC016772.4, UQCC3, SLC28A2, ZNF736P9Y, CPM, SLC16A6, MRPS17P1, SAA2,
DENND2C, MPPED2, PTPN9, RP13-444K19.1, PLP1, RPSAP36, SEMG2, HOXB13, GAGE12B, RP11-51L5.5, NADK2, HTR7P1, RP5-874C20.8, CTD-3233P19.8, MTMR9, ZNF667, LTA, EEF1A1P4, TLR9, RAB11FIP1P1, SYCE1L, MARVELD3, SMPD3, BOLA3, IER3IP1,
UBA52P7, GLIPR1L1, AJAP1, ADM2, DYNC1I1, POLE2, PEX1, DLD, GARRE1, RP11-203I2.2, RPAIN, RP1-292B18.1, SLC23A1, PNOC, PGM5P4, SLC25A38, CHP2, RP11-692N5.2, UQCRHL, ICAM4, RP5-1163L11.2, KRT8P18, ZNF229, AC093106.6, ZNF221,
NSUN5, IFT74, RHOU, JKAMP, SLC47A1P1, ALDH1L1, B3GAT2, ZC3H6, WDFY1, ZNF326, CENPIP1, COX6B1P1, TUBD1, DMWD, RP13-177J6.3, LRRC74BNL, DNAJC16, ZC3H12D, AKAP1, RPF2P1, DUX4L46, RAC1P4, CLEC10A, CERKL, INPP5B

Transcription factor: MTERF3 (mitochondrial transcription termination factor 3)
